# cell-cell junction assembly

Organism: Xenopus tropicalis
Source: Gene Ontology annotations
Aspect: biological process
Evidence codes: IBA biological aspect of ancestor; ISS sequence or structural similarity

The aggregation, arrangement and bonding together of a set of components to form a junction between cells.

Genes annotated directly (1):
- flcn (folliculin): acts upstream of or within, ISS

Genes annotated directly: involved in, IBA (26):
cdh1, cdh10, cdh11, cdh12, cdh13, cdh15, cdh16, cdh17, cdh18, cdh19, cdh2, cdh20, cdh22, cdh24, cdh26, cdh3, cdh4, cdh5, cdh6, cdh7, cdh8, cdh9, cdhr2, celsr3, LOC100492690,
LOC101733157

Further genes annotated to more specific terms (18):
cldn1, cldn11, cldn18, cldn19, cldn3, cldn5, grhl2, lsr, marveld2, mpdz, ocel1, ocel1.2, ocln, patj, pof1b, slc39a9, tbcd, znf703

Identifier: GO:0007043
Synonyms: intercellular junction assembly
Parent terms: is a cell junction assembly; is a cell-cell junction organization
Child terms with annotated genes: adherens junction assembly (2); apical junction assembly (11); tight junction assembly (16)
